Organism: Homo sapiens
Source: Enrichr library BioPlex 2017
Set type: proteins that physically interact with the named protein or belong to its complex
Resource: http://bioplex.hms.harvard.edu/

Genes (10):
BMERB1, DKKL1, DNAJC7, HSPA8, LGALS3BP, LRRC46, LYPD4, POLE2, RPL28, ZBBX

Gene set: POLE
